AY172335.12
Mus musculus, miEAA, NPInter mature

microRNAs (124):
mmu-miR-188-5p, mmu-miR-30d-5p, mmu-miR-34c-5p, mmu-miR-449c-5p, mmu-miR-376b-3p, mmu-miR-30b-5p, mmu-miR-127-3p, mmu-miR-34b-5p, mmu-miR-296-5p, mmu-miR-19b-3p, mmu-miR-411-3p, mmu-miR-142a-3p, mmu-miR-488-3p, mmu-miR-193a-3p, mmu-miR-186-5p, mmu-miR-6361, mmu-miR-3085-3p, mmu-miR-6341, mmu-miR-376c-3p, mmu-miR-340-5p, mmu-miR-30c-5p, mmu-miR-185-5p, mmu-miR-19a-3p, mmu-miR-135b-5p, mmu-miR-182-5p,
mmu-miR-379-5p, mmu-miR-423-3p, mmu-miR-24-3p, mmu-miR-6383, mmu-miR-351-5p, mmu-miR-362-5p, mmu-miR-7a-5p, mmu-miR-374c-5p, mmu-miR-6382, mmu-miR-133c, mmu-miR-141-3p, mmu-miR-7229-5p, mmu-miR-30a-5p, mmu-miR-384-3p, mmu-miR-6386, mmu-miR-155-5p, mmu-miR-344d-3p, mmu-miR-196a-5p, mmu-miR-449b, mmu-miR-882, mmu-miR-1193-3p, mmu-miR-10a-5p, mmu-miR-344e-3p, mmu-miR-10b-5p, mmu-miR-1a-3p,
mmu-miR-449a-5p, mmu-miR-7670-3p, mmu-miR-668-3p, mmu-miR-760-3p, mmu-miR-876-5p, mmu-miR-6410, mmu-miR-495-3p, mmu-miR-532-5p, mmu-miR-3064-5p, mmu-miR-3473a, mmu-miR-30e-5p, mmu-miR-133b-3p, mmu-miR-135a-5p, mmu-miR-744-5p, mmu-miR-7061-3p, mmu-miR-200a-3p, mmu-miR-365-3p, mmu-miR-6369, mmu-miR-5124b, mmu-miR-6389, mmu-miR-410-3p, mmu-miR-326-3p, mmu-miR-6413, mmu-miR-206-3p, mmu-miR-136-5p,
mmu-miR-877-5p, mmu-miR-196b-5p, mmu-miR-200c-3p, mmu-miR-382-5p, mmu-miR-721, mmu-miR-1192, mmu-miR-204-5p, mmu-miR-137-3p, mmu-miR-28a-5p, mmu-miR-409-3p, mmu-miR-346-5p, mmu-miR-1962, mmu-miR-450a-5p, mmu-miR-330-5p, mmu-miR-18a-5p, mmu-miR-325-3p, mmu-miR-6339, mmu-miR-1251-5p, mmu-miR-299a-5p, mmu-miR-485-5p, mmu-miR-216b-5p, mmu-miR-18b-5p, mmu-miR-294-3p, mmu-miR-652-3p, mmu-miR-1298-5p,
mmu-miR-6349, mmu-miR-320-3p, mmu-miR-544-5p, mmu-miR-130b-3p, mmu-miR-190a-5p, mmu-miR-412-5p, mmu-miR-190b-5p, mmu-miR-6539, mmu-miR-211-5p, mmu-miR-378a-3p, mmu-miR-154-5p, mmu-miR-7b-5p, mmu-miR-370-3p, mmu-miR-149-5p, mmu-miR-6394, mmu-miR-7239-3p, mmu-miR-487b-3p, mmu-miR-369-3p, mmu-miR-301a-3p, mmu-miR-6367, mmu-miR-151-3p, mmu-miR-191-5p, mmu-miR-539-3p, mmu-miR-429-3p
